# NUT midline carcinoma

Organism: Homo sapiens
Source: Orphanet rare diseases and associated genes

A rare tumor characterized by a rapidly growing mass usually arising along the midline, defined by the presence of NUTM1 rearrangements. Histopathological examination shows a poorly differentiated carcinoma, often with evidence of squamous differentiation. Patients present with unspecific signs and symptoms due to mass effect, depending on the location. Extensive local invasion of adjacent structures, lymph node involvement, and distant metastatic disease are often present at the time of diagnosis. Prognosis is generally poor.

Associated genes (2):
- BRD4 (bromodomain containing 4): part of a fusion gene, PMID:22017582
- NUTM1 (NUT midline carcinoma family member 1): part of a fusion gene, PMID:22017582

Identifier: ORPHA:443167
Parent terms: is a Rare tumor; is a Pediatric cancer
